response to cortisol
Homo sapiens, Harmonizome dataset GO Biological Process Annotations 2023

Any process that results in a change in state or activity of a cell or an organism (in terms of movement, secretion, enzyme production, gene expression, etc.) as a result of a cortisol stimulus. Cortisol is the major natural glucocorticoid synthesized in the zona fasciculata of the adrenal cortex; it affects the metabolism of glucose, protein, and fats and has appreciable mineralocorticoid activity. It also regulates the immune system and affects many other functions. (Gene Ontology, GO_0051414)

Link: http://amigo.geneontology.org/amigo/term/GO_0051414
Set type: biological process
Association: gene-biological process associations from curated gene annotations
Measurement: association by literature curation

Genes (3):
SLIT2, SLIT1, KLF9
